Organism: Homo sapiens
Source: Enrichr library Virus-Host PPI P-HIPSTer 2020
Set type: human proteins that interact, or are predicted to interact, with a virus or viral protein
Resource: http://phipster.org/

Genes (446):
CACNA2D4, CHRNA6, PILRB, HEPACAM, PDCD1, ARHGEF4, F9, ITIH2, TRIM28, TNFRSF10B, IGBP1, DIRAS3, NECTIN2, FLT4, NRP2, TLR3, F3, VEGFD, CEACAM4, ERBB4, RRAS2, ITGA2, PSG6, GABRE, TRGC1,
HLA-DRA, CCR1, COL21A1, GABRG3, NRG1, GNAL, PTPRG, SRC, PIPSL, MFGE8, RAB5A, RAB34, PRSS3P2, MATN1, TAPBPL, CCL3, LILRB2, RABL2B, SPACA3, BMPR1B, ITGAL, FLNC, STAT1, HLA-DRB3, TDRD3,
CD200R1L, FGFR2, ITGB6, VSTM2B, VCP, CUL3, IGSF3, MAG, SIRPD, PRNP, CD1C, ATM, AMY2A, PSG4, RAB13, F10, TRIB3, SPACA5, RAB44, GNB2, RAB1B, VPREB3, DPP4, THY1, HLA-DRB1,
IGSF11, MXRA8, CHRNA4, YWHAE, EZR, VSTM4, ADRB2, LRRK1, ITGB3, CMA1, ST14, BTNL9, VWA5A, LRP2, KDR, GABRA1, TRBC2, TARS1, RAP2A, KAZALD1, SCN2B, LYZ, COCH, GABRP, PSG3,
DIAPH1, JAM2, EP300, MICA, VCAM1, IL7R, CCL22, KIR3DS1, DTL, GABRR3, UBC, COL6A1, HAPLN1, PFAS, CCL11, UBFD1, ICOS, MST1L, TGFBR1, CEACAM16, SUMO1, CD8B, HTRA2, RHOA, TRBV12-3,
SLC7A13, HLA-E, PRSS3, HLA-A, HHLA2, BTN3A2, HLA-B, RAB18, RIT2, RAET1E, HSPA5, CD79B, CD244, APP, TIMD4, IL1B, IGSF5, GSK3B, BRCA1, HSP90AA1, CUL1, AZGP1, EDIL3, EVL, FSHR,
Q6P2N6, PGF, TAPBP, MATN4, UBQLN4, HAVCR1, YWHAH, TRGV3, PALLD, MPZL1, LMO2, TRA, GABRG1, LINGO4, TSHR, RASL12, BACE2, ITGA4, ISG15, CEACAM19, ITGB1, SIGLEC15, CD3E, VWA2, PSG5,
PIK3R1, KRAS, MDM2, STAM, HLA-G, INSR, ITGAD, DDR2, IL2RA, GLRA3, COL12A1, HSPA9, TREM1, COL22A1, CD7, TMPRSS15, KLK5, MATN3, PCSK9, HLA-F, FN1, NECTIN1, ARHGEF11, NRAS, ARRB2,
RBP4, LTA, VARS1, CD274, FLNA, TAP2, YWHAG, TMPRSS11E, GRB2, SLAMF8, MAP4, IGSF8, LEPR, MEX3C, CCL4, KIR3DP1, SPTBN1, RAB6B, SIRPB2, NPM1, SLAMF6, CSNK2A1, PRPF40A, LYZL2, RAP1A,
BAG3, CSF1, RAPH1, ITGA2B, B2M, VSTM5, HMGB1, CA13, HFE, ITGB5, TP53, VWF, CD40LG, HAPLN2, REM2, CHRNA7, LY6G6F, ITGAM, SQSTM1, SFN, SLAMF7, TNF, CSF2RB, ROR2, CDK2,
SMN1, TREML2, RAB10, STAT3, HRAS, TRB, CCL17, SIRPA, RAB26, HLA-DQB2, FAP, TNFRSF1A, JAM3, APC, IL18BP, NCOR2, FAS, PSG2, ITIH4, HLA-C, PIK3R3, UBD, JAML, HLA-DRB4, WASF1,
HLA-DPA1, SIRPG, CA3, TMPRSS11B, TTN, PSG8, PSMD4, PSG11, MDM4, VEGFB, DOT1L, MSN, CD83, RHOH, CCL24, ULBP3, PTPRF, RNF31, CCL4L1, RPS27A, PDGFRB, A8MT79, UQCRFS1, ILDR1, VWA3A,
ITGB7, SPINT3, HLA-H, STAT5B, CALR, PTPRJ, CD19, ICOSLG, ERBB2, GLRA1, RAB9B, AMY2B, NEDD8, TRDC, FMNL1, CD300LD, MPZL3, CCL2, STRN4, SPTAN1, RAET1L, EPOR, CCL5, TRGC2, GABRR1,
IL6ST, PAN2, EGFR, ELAVL1, AMBP, CLCA4, BSG, YWHAB, SCN3B, UBB, RABEP1, LYZL4, FBXW11, ARRB1, GABRQ, COL6A2, YWHAZ, GPA33, RAB7A, IL17A, BACE1, ITGAE, COL6A6, CELA1, STRAP,
CD8A, CCL8, ITGB4, ESR1, DCBLD2, UBQLN3, CRTAM, CD200R1, FLT1, STAT5A, VIT, INSRR, VEGFA, CD28, KIR3DL2, HTR3A, HGF, COL7A1, CEACAM1, CA2, CD4, SIRT1, ICAM1, SRPK2, VWA5B1,
RAB5C, CTNNB1, MET, AMY1A, SCN1B, CTLA4, CTSG, RAP1B, GABRG2, DDR1, SLAMF9, SIRPB1, HLA-DOA, LYZL1, GLRA4, RAET1G, FASLG, TDRD6, FGFR1, ITGA10, HTR3E, TBL1XR1, CD226, ARF6, IGSF9,
COL14A1, PTCRA, BLM, PRKAA1, SUMO2, CADM2, MPZL2, TREML4, ULBP2, BTNL10P, UBA52, CD101, ERBB3, DAAM1, BAG6, KLK3, KLK1, FNDC5, CHAF1B, PDE4D, PLAUR, ICAM5, APOA4, RALA, GNB1,
RPL13, MPZ, F5, GABRB1, GLRB, YWHAQ, KIT, RAD23B, IL34, PRSS1, PRSS2, PLAT, PLAU, VWA1, LILRB1, ZFAND4, CDC42, TREM2, HLA-DMA, SIGLEC1, CUL4B

Gene list: Vaccinia virus Ankara Haemagglutinin
